# Platelets

Organism: Homo sapiens
Source: PanglaoDB
Organ: Blood
Germ layer: Mesoderm

Canonical markers (130):
CXCL14 F13A1 H3C10 RASGRP2 PTCRA LTBR LRRC32 ITGB2 PDLIM1 SLC2A3 PLEK RTL8B ITGA2 SIRT3 CLEC1B VEGFA ATP8A1 SRGN CD84 ARHGAP10 SELP AKAP19 TLR1 ALDH2 ALOX12
PF4 ADGRE5 CD226 NCOA4 F2R MAPK14 SELPLG LGALS8 GP5 F5 LAPTM5 SERPINE1 VWF PREX1 GP9 S100A9 STX11 CXCR4 SPN ITGB3 ABCA3 SLC26A4 PRKAR2B NOX5 GP1BB
BGLAP ANGPT1 TLR6 MAP3K7CL CDKN2D CYP2U1 H2BC4 ESAM SH3BGRL2 IL1A AGPAT1 CCL5 CCR3 PPDPF MMRN1 RAP1B CCR1 TREML2 PTGS2 GPX1 TUBB1 ATP2A3 CD36 ERO1A GNG11
HLA-A P2RY12 PALLD CTSA RGS18 MFSD2B CD46 PECAM1 CD9 CA2 GP1BA ABCC4 PPBP ILK F11R BIN2 SLC17A9 CD69 TNFSF14 F7 NRGN CRLF2 MPL MPIG6B CD40LG
ARHGDIB PTGS1 FCGR2A OST4 CD40 SMOX TREML1 HFE ITGA2B GRAP2 THBS1 WIPF1 CD109 PDZK1IP1 NOD2 DAB2 TLR4 H2BC12 FHL1 CAVIN2 ADAM10 IL33 SCARB1 FERMT3 ALOX5AP
PRKCD ACKR3 MYL9 CCR4 SPARC
